microRNA set: Zfp612
Species: Mus musculus
Database: miEAA, miRTarBase mature

microRNAs (3):
- mmu-miR-298-5p
- mmu-miR-3089-3p
- mmu-miR-709
